GO term: transdifferentiation
Species: Xenopus tropicalis
Database: Gene Ontology annotations
Description: The conversion of a differentiated cell of one fate into a differentiated cell of another fate without first undergoing cell division or reversion to a more primitive or stem cell-like fate.
Identifier: GO:0060290
Parent terms: is a cell differentiation
Aspect: biological process
Evidence codes: ISS sequence or structural similarity

Genes annotated directly (1):
- insm1 (insulinoma associated 1): acts upstream of or within, ISS
